PMC9313491-ADVS-9-2201436-s001.csv--Supplemental Table 5 Triculture GSC Candidate Receptors GSC
Homo sapiens, Enrichr library Rummagene transcription factors

Study: PMC9313491
Set type: gene sets mined from supplementary tables of open-access papers
Resource: https://rummagene.com/

Genes (13):
- PDGFRA (platelet derived growth factor receptor alpha)
- FGFR4 (fibroblast growth factor receptor 4)
- LGR6 (leucine rich repeat containing G protein-coupled receptor 6)
- FPR1 (formyl peptide receptor 1)
- LDLR (low density lipoprotein receptor)
- VIPR1 (vasoactive intestinal peptide receptor 1)
- F3 (coagulation factor III, tissue factor)
- PLXNA2 (plexin A2)
- SCARB1 (scavenger receptor class B member 1)
- CELSR1 (cadherin EGF LAG seven-pass G-type receptor 1)
- KDR (kinase insert domain receptor)
- LRP8 (LDL receptor related protein 8)
- ITGA3 (integrin subunit alpha 3)
